Organism: Drosophila melanogaster
Source: Alliance of Genome Resources curated wild-type expression

Genes expressed here (1):
- fru (fruitless): (adult stage, in situ reporter) PMID:24183665

Structure: dorsal tp motor neuron
Motor neuron that innervates tergopleural muscle 1, ipsilaterally (Trimarchi and Schneiderman, 1994). It has a small, roughly spherical soma, mediolateral and ventral to the root of the posterior dorsal mesothoracic nerve (Trimarchi and Schneiderman, 1994). It extends across the entire width of the dorsal neuropil, arborizing in the ipsilateral and contralateral wing neuropil and mesothoracic leg neuropil (Trimarchi and Schneiderman, 1994; Ehrhardt et al., 2023). Its axon exits the ventral nerve cord in the anterior dorsal mesothoracic nerve (Trimarchi and Schneiderman, 1994). In the male, it plays a role in pulse song generation (O'Sullivan et al., 2018).
Identifier: FBbt:00004071
Synonyms: dtpmn; tergopleural 1 motor neuron; tp1 MN; tp1_MN
Parent terms: is a mesothoracic neuron; is a indirect flight muscle motor neuron; is a flight control muscle motor neuron
